BARHL2 (BarH like homeobox 2)
Homo sapiens, ChEA3 tissue library, prostate

Content: genes co-expressed with the factor in samples of this tissue

Co-expressed genes (300):
NKX2-1, IGFBPL1, KIRREL2, B4GALNT1, TRNP1, UCHL1, ATP10A, NKX2-4, PNMA2, PDE4A, PLPPR3, CT83, SMOX, SHISA7, GRAMD1B, LHX1, SBK3, CTBP2P4, RPL31P11, C11orf86, CD70, CHRNB1, TPGS2, MELTF, COCH,
RPSAP71, OSMR, RP1-186E20.1, NKX2-8, PLEKHG4, TMEFF1, SLC6A6, PLAAT1, AXL, KCNK15, MGAT5B, SLC25A21, CDC37P1, TEX36, EFHD2, MYBL1, HORMAD2, CFL2, LRRC20, G6PD, PRDM13, MFSD12, KIFC3, SHC1, RFLNB,
FMNL1, SLC39A1, ANKRD33B, HPCAL1, ADD2, LY6K, RHOF, TMX1, CDRT15P14, SEMA4B, GLS, MTCL1, CRIM1, GKN1, CSF1, MLNR, CTBP2P6, TRIM16L, AKR1E2, NNMT, RP11-435I10.3, MEIS3P1, MYO3A, KCNQ3, PRTFDC1,
CTSLP1, MSLNL, HOXB9, TNFSF9, ZNF280A, CYCSP6, CNTNAP1, AC009238.8, CH17-262O2.1, BTG4, SH3KBP1, MED15, NCEH1, ADORA1, PDE4DIPP1, MGAT2, ARHGAP45, CTD-2319I12.3, CCDC63, SFTA3, ARL14EPL, HEATR5A, SNX6, RP11-187C18.4, KIRREL1,
TXNRD1, EDIL3, LHFPL4, AC009237.17, AC009238.7, FGFR4, MMP17, ZIC1, RUSC2, PCDHA6, CDKN2A, NIFKP8, SLC16A13, CCN5, FOXE1, RP11-40F6.1, PKM, HMGA1P5, DPP9, BRDT, MICAL3, MFF, NPC1, XXBAC-B444P24.10, FRMD5,
BCAT1, PYGL, SRXN1, AMOTL2, ANKRD2, CH17-8C20.5, ALDH3B1, SLC4A2, CTDNEP1, PFN1, PTCHD3P3, SHKBP1, PITPNM2, ARPC1B, FAM167A, RNF212, FLII, FAM24B, PITX3, PSORS1C2, EPDR1, CH507-216K13.1, LLGL1, FBXO17, DLX4,
TGM2, SHISAL1, DPY19L1, RP11-5P18.10, AIFM2, CALB2, FHOD1, CRKL, RP11-535M15.2, ENTREP3, C1QL1, MBIP, MYO1C, DAW1, RAB34, PCDHB6, PVR, USP44, LRFN4, ICAM1, IL27RA, MYEOV, RP11-686D22.3, LMNB2, RP11-736N17.11,
CAVIN1, P2RY6, TMEM245, RPL12P37, CH507-236L23.2, CH507-338C24.2, FOXD1, AKR1B1, C19orf33, YWHAEP7, MAFG, PALM2AKAP2, TMEM151A, ARRB2, BCAN, AGPAT2, TEKTIP1, POLE2, PI4KAP2, PIP5K1A, AMFR, LMO3, CYP26B1, HNRNPUL1, RP11-100G15.7,
MGLL, SLC9A5, PRKCG, PTTG1IP, OSGIN1, TOR4A, ANKRD13A, SNRPCP1, NQO1, LZTR1, WDR62, PSMA6, PEPD, PHF19, RP4-663N10.2, LRRC61, UBQLN4, GNA12, DCAF15, PNLIPRP2, ABHD15, MARCHF4, TRIP13, ARHGAP5, BCL2L13,
LOXL2, PLIN3, CABYR, PPP2R3C, TCF3, SCFD1, MPPE1, SLC6A3, KIR2DS1, UTS2R, PROSER2, HMGA1P3, RAB31, TNFRSF1A, POPDC3, SGCE, NFE2, CPNE2, CERCAM, KCNH1, RPLP0P1, FAM177A1, VAT1, ASPNAT, KLHDC2,
NAGS, QNG1, AIFM3, UBASH3B, NXN, TAL2, PIP5KL1, ASIC1, HMGA1, HABP4, TPM3, MT1L, DHX37, ERI1, AC009237.16, SYT12, IGDCC4, YBX2P1, RTN4R, S1PR4, RPRD1A, WDR18, PDXK, ITPKA, BDNF,
PDLIM2, BCL9L, KRT8P18, RP4-765C7.2, CYP2S1, WDR1, RUMY3, ARF6, DONSON, MTRR, AC007325.2, PRSS33, TOX2, GIPC1, ANKS6, CARM1, CIZ1, RAVER1, CCDC71L, TUBB6, SLFN12, EIF5A, VSIR, DDX43, SIRPAP1
